SRSF8 (Homo sapiens): relations recorded in MSigDB transcription factor motif sets

SRSF8 has its expression controlled by AR; CEBPD; ELF1; ETS2; GATA4; MTF1; MYB; MYOG; PDX1; POU2F1; RUNX2; TCF3; ZHX2.